# myeloid progenitor cell differentiation (GO:0002318)

Organism: Mus musculus
Source: miEAA, GO Annotations indirect mature

microRNAs (67):
mmu-miR-344e-3p, mmu-miR-466i-5p, mmu-miR-9-5p, mmu-miR-301b-3p, mmu-miR-181a-5p, mmu-miR-466a-5p, mmu-miR-149-5p, mmu-miR-703, mmu-let-7b-5p, mmu-miR-466m-5p, mmu-miR-344d-3p, mmu-miR-466d-5p, mmu-miR-222-3p, mmu-miR-1187, mmu-miR-5116, mmu-miR-1931, mmu-miR-466h-5p, mmu-miR-1983, mmu-miR-27b-3p, mmu-miR-7a-5p, mmu-miR-19a-3p, mmu-miR-290a-5p, mmu-miR-410-3p, mmu-miR-679-3p, mmu-miR-466k,
mmu-miR-224-5p, mmu-miR-1198-5p, mmu-miR-212-3p, mmu-miR-466n-5p, mmu-miR-467f, mmu-miR-466l-5p, mmu-miR-466p-5p, mmu-miR-292a-5p, mmu-miR-19b-3p, mmu-miR-412-3p, mmu-miR-374b-5p, mmu-miR-2183, mmu-miR-466e-5p, mmu-miR-30c-5p, mmu-miR-126a-3p, mmu-miR-24-3p, mmu-miR-450b-5p, mmu-miR-296-3p, mmu-miR-466j, mmu-miR-27a-3p, mmu-miR-126a-5p, mmu-miR-181d-5p, mmu-miR-193b-3p, mmu-miR-142a-3p, mmu-miR-875-3p,
mmu-miR-129-5p, mmu-miR-128-3p, mmu-miR-199a-3p, mmu-miR-452-5p, mmu-miR-1958, mmu-miR-221-3p, mmu-miR-511-3p, mmu-miR-1897-5p, mmu-miR-369-3p, mmu-miR-463-3p, mmu-miR-669m-5p, mmu-miR-216a-5p, mmu-miR-345-3p, mmu-miR-18a-5p, mmu-miR-186-5p, mmu-miR-466f-3p, mmu-miR-216b-5p
